Tenebrio molitor: curated Gene Ontology annotations
Source: UniProt-GOA
Evidence codes: IDA direct assay; ISS sequence or structural similarity; NAS non-traceable author statement

extracellular region (cellular component, GO:0005576)
- GRP (Beta-1,3-glucan-binding protein): located in, IDA PMID:12923175
- P82965 (Antidiuretic factor A): located in, NAS PMID:11756661

alpha-amylase activity (molecular function, GO:0004556)
- P56634 (Alpha-amylase): enables, ISS

calcium ion binding (molecular function, GO:0005509)
- P56634: enables, IDA PMID:10508777; enables, IDA PMID:9600843; enables, IDA PMID:9687373

chloride ion binding (molecular function, GO:0031404)
- P56634: enables, IDA PMID:10508777; enables, IDA PMID:9600843; enables, IDA PMID:9687373

neuropeptide hormone activity (molecular function, GO:0005184)
- P82965: enables, NAS PMID:11756661

structural constituent of chitin-based larval cuticle (molecular function, GO:0008010)
- Q9TXD9 (Larval cuticle protein F1): enables, NAS PMID:7795523

carbohydrate catabolic process (biological process, GO:0016052)
- P56634: involved in, ISS

defense response to bacterium (biological process, GO:0042742)
- GRP: involved in, IDA PMID:12923175

neuropeptide signaling pathway (biological process, GO:0007218)
- P82965: involved in, NAS PMID:11756661

regulation of innate immune response (biological process, GO:0045088)
- GRP: involved in, IDA PMID:12923175
